Organism: Homo sapiens
Source: Harmonizome dataset PFOCR Pathway Figure Associations 2024
Set type: pathway
Association: protein-pathway associations extracted from figures in published literature
Measurement: association by literature curation

Genes (9):
- IFNAR1 (interferon alpha and beta receptor subunit 1)
- IFNAR2 (interferon alpha and beta receptor subunit 2)
- IFNK (interferon kappa)
- JAK1 (Janus kinase 1)
- JAK2 (Janus kinase 2)
- MX1 (MX dynamin like GTPase 1)
- STAT1 (signal transducer and activator of transcription 1)
- STAT2 (signal transducer and activator of transcription 2)
- TYK2 (tyrosine kinase 2)

Set: PMC2925029__F3
The IFN-λ receptor signaling pathway (Pathway Figure Optical Character Recognition, )
Study: PMC2925029
Link: https://pfocr.wikipathways.org/figures/PMC2925029__F3.html
